Organism: Homo sapiens
Source: miEAA, GO Annotations indirect mature

microRNAs (184):
hsa-miR-6124, hsa-miR-6875-3p, hsa-miR-130b-5p, hsa-miR-126-3p, hsa-miR-411-5p, hsa-miR-3665, hsa-miR-3914, hsa-miR-3180-5p, hsa-miR-4768-5p, hsa-miR-6889-5p, hsa-miR-9500, hsa-miR-4747-5p, hsa-miR-6752-5p, hsa-miR-892c-5p, hsa-miR-6873-3p, hsa-miR-216a-5p, hsa-miR-3614-3p, hsa-miR-5011-5p, hsa-miR-3150a-3p, hsa-miR-6515-3p, hsa-miR-92a-2-5p, hsa-miR-7-5p, hsa-miR-506-5p, hsa-miR-223-5p, hsa-miR-3915,
hsa-miR-583, hsa-miR-4482-5p, hsa-miR-3190-3p, hsa-miR-502-5p, hsa-miR-6077, hsa-miR-4722-5p, hsa-miR-190a-3p, hsa-miR-3123, hsa-miR-3680-5p, hsa-miR-4762-3p, hsa-miR-6800-3p, hsa-miR-873-5p, hsa-miR-1179, hsa-miR-3679-5p, hsa-miR-1199-5p, hsa-miR-5196-3p, hsa-miR-125b-5p, hsa-miR-6502-5p, hsa-miR-603, hsa-miR-194-3p, hsa-miR-192-3p, hsa-miR-6769b-3p, hsa-miR-4723-3p, hsa-miR-4753-3p, hsa-miR-216b-5p,
hsa-miR-6792-3p, hsa-miR-6825-5p, hsa-miR-4683, hsa-miR-5010-3p, hsa-miR-2116-3p, hsa-miR-6833-3p, hsa-miR-616-5p, hsa-miR-7113-3p, hsa-miR-4769-3p, hsa-miR-5699-5p, hsa-miR-4691-5p, hsa-miR-3925-5p, hsa-miR-26a-2-3p, hsa-miR-1265, hsa-miR-7106-5p, hsa-miR-519d-5p, hsa-miR-2276-5p, hsa-miR-4779, hsa-miR-500a-5p, hsa-miR-491-5p, hsa-miR-3183, hsa-miR-657, hsa-miR-6858-3p, hsa-miR-148a-5p, hsa-miR-3130-5p,
hsa-miR-6832-5p, hsa-miR-520a-5p, hsa-miR-3691-3p, hsa-miR-525-5p, hsa-miR-6887-3p, hsa-miR-5193, hsa-miR-3154, hsa-miR-4667-3p, hsa-miR-7515, hsa-miR-2278, hsa-miR-939-5p, hsa-miR-6797-5p, hsa-miR-5189-3p, hsa-miR-136-5p, hsa-miR-620, hsa-miR-6804-5p, hsa-miR-6841-3p, hsa-miR-5693, hsa-miR-4708-5p, hsa-miR-329-3p, hsa-miR-205-5p, hsa-miR-4267, hsa-miR-6826-3p, hsa-miR-1915-5p, hsa-miR-4469,
hsa-miR-6770-5p, hsa-miR-6842-5p, hsa-miR-6795-3p, hsa-miR-1185-5p, hsa-miR-7847-3p, hsa-miR-8085, hsa-miR-26a-1-3p, hsa-miR-5581-5p, hsa-miR-567, hsa-miR-4297, hsa-miR-3689d, hsa-miR-519e-5p, hsa-miR-2355-5p, hsa-miR-3924, hsa-miR-125a-3p, hsa-miR-515-5p, hsa-miR-297, hsa-miR-3160-5p, hsa-miR-363-5p, hsa-miR-3175, hsa-miR-7110-3p, hsa-miR-1304-3p, hsa-miR-4685-3p, hsa-miR-1270, hsa-miR-1228-3p,
hsa-miR-3184-3p, hsa-miR-6763-5p, hsa-miR-6892-3p, hsa-miR-6751-3p, hsa-miR-511-3p, hsa-miR-6840-3p, hsa-miR-6867-5p, hsa-miR-6134, hsa-miR-495-5p, hsa-miR-5589-3p, hsa-miR-501-5p, hsa-miR-483-3p, hsa-miR-499b-5p, hsa-miR-1286, hsa-miR-6745, hsa-miR-362-3p, hsa-miR-6502-3p, hsa-miR-6749-3p, hsa-miR-1249-5p, hsa-miR-6867-3p, hsa-miR-6731-5p, hsa-miR-6849-3p, hsa-miR-4670-5p, hsa-miR-6807-5p, hsa-miR-532-3p,
hsa-miR-3928-3p, hsa-miR-766-5p, hsa-miR-4710, hsa-miR-3941, hsa-miR-1295b-5p, hsa-miR-7110-5p, hsa-miR-4766-5p, hsa-miR-1298-5p, hsa-miR-4494, hsa-miR-1277-5p, hsa-miR-6851-5p, hsa-miR-1912-3p, hsa-miR-765, hsa-miR-4287, hsa-miR-335-5p, hsa-miR-1276, hsa-miR-6817-3p, hsa-miR-670-3p, hsa-miR-6806-5p, hsa-miR-1343-5p, hsa-miR-6777-5p, hsa-miR-4257, hsa-miR-5196-5p, hsa-miR-1470, hsa-miR-8485,
hsa-miR-4778-3p, hsa-miR-6747-5p, hsa-miR-6731-3p, hsa-miR-371b-5p, hsa-miR-4303, hsa-miR-373-5p, hsa-miR-6741-3p, hsa-miR-1301-5p, hsa-miR-6732-5p

microRNA set: excitatory chemical synaptic transmission (GO:0098976)
